Relations of Homo sapiens PROSER1 in curated interaction databases, through Pathway Commons

PROSER1 interacts with EGLN3 (IntAct/BioGRID) [PMID 26972000]; EWSR1 (BioGRID) [PMID 24999758]; FHIP1B (IntAct) [PMID 34882091]; GATA4 (BioGRID) [PMID 35182466]; HAPSTR1 (BioGRID) [PMID 35776542]; HNF1B (IntAct/BioGRID) [PMID 35140242]; KDM6A (BioGRID) [PMID 17761849]; MAP7 (BioGRID) [PMID 33961781]; NONO (IntAct/BioGRID) [PMID 28514442, 33961781]; PAX8 (IntAct/BioGRID) [PMID 35140242]; PAX9 (IntAct/BioGRID) [PMID 35140242]; PSPC1 (BioGRID) [PMID 35271311]; RHOT2 (BioGRID) [PMID 32877691]; RIGI (BioGRID) [PMID 32513696]; SOX10 (IntAct/BioGRID) [PMID 35140242]; SOX2 (IntAct/BioGRID) [PMID 35140242]; SOX5 (IntAct/BioGRID) [PMID 35140242]; SOX6 (IntAct/BioGRID) [PMID 35140242]; SP7 (IntAct/BioGRID) [PMID 35140242]; SYNE3 (BioGRID) [PMID 34079125]; TBR1 (IntAct/BioGRID) [PMID 35140242]; TIPARP (BioGRID) [PMID 35439318]; TLE3 (BioGRID) [PMID 37689310]; TLX3 (IntAct/BioGRID) [PMID 35140242]; TOMM20 (IntAct/BioGRID) [PMID 29568061].
PROSER1 interacts with TP53 (BioGRID) [PMID 32807901]; UBQLN2 (BioGRID) [PMID 33277362].
PROSER1 is in a complex with ASH2L (CORUM) [PMID 17761849]; KDM6A (CORUM) [PMID 17761849]; KMT2C (CORUM) [PMID 17761849]; KMT2D (CORUM) [PMID 17761849]; N4BP2 (CORUM) [PMID 17761849]; NCOA6 (CORUM) [PMID 17761849]; PAXIP1 (CORUM) [PMID 17761849]; PPP6R3 (CORUM) [PMID 17761849]; RBBP5 (CORUM) [PMID 17761849]; WDR5 (CORUM) [PMID 17761849]; ZNF281 (CORUM) [PMID 17761849].